MP:0001685 abnormal endoderm development
Mus musculus, Enrichr library MGI Mammalian Phenotype 2017

Set type: genes associated with a phenotype

Genes (32):
- Atad3a (ATPase family, AAA domain containing 3A)
- Bptf (bromodomain PHD finger transcription factor)
- Crb2 (crumbs family member 2)
- Cripto (cripto, EGF-CFC family member)
- Cubn (cubilin)
- Dact1 (dishevelled-binding antagonist of beta-catenin 1)
- Dsp (desmoplakin)
- Epb41l5 (erythrocyte membrane protein band 4.1 like 5)
- Fgfr2 (fibroblast growth factor receptor 2)
- Flcn (folliculin)
- Flrt3 (fibronectin leucine rich transmembrane protein 3)
- Foxa2 (forkhead box A2)
- Gata6 (GATA binding protein 6)
- Gdf3 (growth differentiation factor 3)
- Grb2 (growth factor receptor bound protein 2)
- Hsbp1 (heat shock factor binding protein 1)
- Hsp90b1 (heat shock protein 90, beta (Grp94), member 1)
- Huwe1 (HECT, UBA and WWE domain containing 1)
- Max (Max protein)
- Mesp1 (mesoderm posterior 1)
- Mesp2 (mesoderm posterior 2)
- Nckap1 (NCK-associated protein 1)
- Pdpk1 (3-phosphoinositide dependent protein kinase 1)
- Ptbp1 (polypyrimidine tract binding protein 1)
- Ptpn11 (protein tyrosine phosphatase, non-receptor type 11)
- Serpinb5 (serine (or cysteine) peptidase inhibitor, clade B, member 5)
- Smad4 (SMAD family member 4)
- Sox17 (SRY (sex determining region Y)-box 17)
- Tpt1 (tumor protein, translationally-controlled 1)
- Wls (wntless WNT ligand secretion mediator)
- Xrcc1 (X-ray repair complementing 1)
- Zic3 (zinc finger protein of the cerebellum 3)
